eukaryotic translation initiation factor 3 complex, eIF3m
Dictyostelium discoideum, Gene Ontology annotations

An eukaryotic translation initiation factor 3 complex that contains the PCI-domain protein eIF3m.

Identifier: GO:0071541
Synonyms: eIF3m-containing eukaryotic translation initiation factor 3 complex
Parent terms: is a eukaryotic translation initiation factor 3 complex
Aspect: cellular component
Evidence codes: IBA biological aspect of ancestor; IEA electronic annotation

Genes annotated directly (4):
- eIF3s2 (WD40 repeat-containing protein): part of, IBA
- eIF3s5 (Mov34/MPN/PAD-1 family protein): part of, IBA
- DDB_G0287005 (proteasome component region PCI domain-containing protein): part of, IEA
- eIF3s10 (eIF-3 theta): part of, IBA
